GO term: protein refolding
Species: Nakaseomyces glabratus CBS 138
Database: Gene Ontology annotations
Description: The process carried out by a cell that restores the biological activity of an unfolded or misfolded protein, using helper proteins such as chaperones.
Identifier: GO:0042026
Parent terms: is a protein folding
Aspect: biological process
Evidence codes: IEA electronic annotation

Genes annotated directly (2):
- CAGL0G03883g: acts upstream of or within, IEA
- CAGL0I04598g: acts upstream of or within, IEA
